regulation of gene expression
Aspergillus nidulans FGSC A4, Gene Ontology annotations

Any process that modulates the frequency, rate or extent of gene expression. Gene expression is the process in which a gene's coding sequence is converted into a mature gene product (protein or RNA).

Identifier: GO:0010468
Parent terms: is a regulation of macromolecule biosynthetic process
Regulates: regulates gene expression
Child terms with annotated genes: regulation of DNA-templated transcription (679); post-transcriptional regulation of gene expression (79); positive regulation of gene expression (32); negative regulation of gene expression (135); regulation of heterochromatin formation (1); circadian regulation of gene expression (1); epigenetic regulation of gene expression (57); regulation of RNA splicing (11); regulation of mRNA catabolic process (32); regulation of mitochondrial gene expression (2); regulation of rRNA processing (5); regulation of tRNA processing (1)
Aspect: biological process
Further genes annotated only to more specific terms: 827
Evidence codes: IBA biological aspect of ancestor; IEA electronic annotation; IMP mutant phenotype

Genes annotated directly (4):
- ANIA_10590 (Sas10/Utp3/C1D family protein): involved in, IBA
- uaY: acts upstream of or within, IMP PMID:14597637; IMP PMID:17367381; IMP PMID:7876088; IMP PMID:8226862; 1 more
- ANIA_01060 (protein kdmA): involved in, IBA
- areA (nitrogen-responsive transcriptional regulator areA): acts upstream of or within, IMP PMID:7876088; IMP PMID:8226863

Genes annotated directly: involved in, IEA (20):
- ANIA_00348 (putative Chromo domain protein Chp1p)
- ANIA_01905 (protein hepA)
- ANIA_02105 (mRNA splicing protein SMD1)
- ANIA_02278 (putative RSC complex subunit (Sth1))
- ANIA_02893 (protein fhdA)
- ANIA_03071 (histone acetyltransferase nmy2)
- ANIA_05099 (protein lafA)
- ANIA_06308 (uncharacterized protein)
- ANIA_07019 (histone deacetylase hosB)
- ANIA_07480 (putative differentiation regulator (Nrd1))
- ANIA_07499 (putative sister chromatid cohesion protein Mis4)
- ANIA_07831 (uncharacterized protein)
- ANIA_07846 (uncharacterized protein)
- ANIA_08232 (TATA-binding protein-associated factor TAF6)
- ANIA_08271 (phosphate-sensing transcription factor PHO4)
- ANIA_10191 (chromatin segregase YTA7)
- asf1 (protein asf1)
- hdaA (histone deacetylase HDA1)
- hosA (histone deacetylase HOS2)
- rpdA (histone deacetylase RPD3)
